NONMMUG010204
Mus musculus, miEAA, NPInter mature

microRNAs (9):
- mmu-miR-326-3p
- mmu-miR-382-5p
- mmu-miR-320-3p
- mmu-miR-423-3p
- mmu-miR-760-3p
- mmu-miR-6921-5p
- mmu-miR-877-5p
- mmu-miR-330-5p
- mmu-miR-378a-3p
